microRNA set: RP11-73E17.2
Species: Homo sapiens
Database: miEAA, NPInter precursor

microRNAs (1):
hsa-mir-216b
